Compounds and their targets, Probes & Drugs
Organism: Homo sapiens

PD235127: BTK (covalent; biochemical pActivity 9.0)
PD225073: BTK (covalent; biochemical pActivity 9.01)
PD137972: BTK (covalent; biochemical pActivity 9.03; cellular pActivity 8.29)
PD136928: BTK (covalent; biochemical pActivity 9.05)
PD169885: BTK (covalent; biochemical pActivity 9.05)
PD234684: BTK (covalent; biochemical pActivity 9.05)
PD169906: BTK (covalent; biochemical pActivity 9.05; cellular pActivity 7.04)
PD225074: BTK (covalent; biochemical pActivity 9.08)
PD225230: BTK (covalent; biochemical pActivity 9.1)
PD235106: BTK (covalent; biochemical pActivity 9.1)
PD235108: BTK (covalent; biochemical pActivity 9.1)
PD235115: BTK (covalent; biochemical pActivity 9.1)
PD235118: BTK (covalent; biochemical pActivity 9.1)
PD235128: BTK (covalent; biochemical pActivity 9.1)
PD225134: BTK (covalent; biochemical pActivity 9.1); EGFR (biochemical pActivity 7.47)
PD135401: BTK (covalent; biochemical pActivity 9.1); KCNH2 (covalent)
PD169935: BTK (covalent; biochemical pActivity 9.15)
PD235101: BTK (covalent; biochemical pActivity 9.15)
PD137747: BTK (covalent; biochemical pActivity 9.18; cellular pActivity 8.31)
PD225067: BTK (covalent; biochemical pActivity 9.19)
PD169916: BTK (covalent; biochemical pActivity 9.1; cellular pActivity 7.35)
PD235433: BTK (covalent; biochemical pActivity 9.1; cellular pActivity 9.1); EGFR (biochemical pActivity 8.77); TEC (biochemical pActivity 8.29)
PD169873: BTK (covalent; biochemical pActivity 9.21; cellular pActivity 8.86)
PD235089: BTK (covalent; biochemical pActivity 9.22)
PD169921: BTK (covalent; biochemical pActivity 9.22; cellular pActivity 7.5)
PD169931: BTK (covalent; biochemical pActivity 9.28)
zanubrutinib: BTK (covalent; biochemical pActivity 9.2; cellular pActivity 8.84); TEC (biochemical pActivity 8.6; cellular pActivity 8.17); EGFR (biochemical pActivity 8.92; cellular pActivity 6.43)
PD137735: BTK (covalent; biochemical pActivity 9.3)
PD235103: BTK (covalent; biochemical pActivity 9.3)
PD235104: BTK (covalent; biochemical pActivity 9.3)
PD137981: BTK (covalent; biochemical pActivity 9.34; cellular pActivity 8.15)
PD225066: BTK (covalent; biochemical pActivity 9.36)
PD225078: BTK (covalent; biochemical pActivity 9.36)
PD234609: BTK (covalent; biochemical pActivity 9.4)
PD235102: BTK (covalent; biochemical pActivity 9.4)
PD137753: BTK (covalent; biochemical pActivity 9.43; cellular pActivity 8.85)
PD169864: BTK (covalent; biochemical pActivity 9.44; cellular pActivity 8.76)
PD169859: BTK (covalent; biochemical pActivity 9.49; cellular pActivity 9.02); EGFR (biochemical pActivity 8.66)
PD137978: BTK (covalent; biochemical pActivity 9.68; cellular pActivity 7.8)
PD169862: BTK (covalent; biochemical pActivity 9.72; cellular pActivity 8.96)
